# ribosomal small subunit biogenesis

Organism: Saccharomyces cerevisiae S288C
Source: Gene Ontology annotations
Aspect: biological process
Evidence codes: IBA biological aspect of ancestor; IDA direct assay; IEA electronic annotation; IGI genetic interaction; IMP mutant phenotype; IPI physical interaction; NAS non-traceable author statement

A cellular process that results in the biosynthesis of constituent macromolecules, assembly, and arrangement of constituent parts of a small ribosomal subunit; includes transport to the sites of protein synthesis.

Genes annotated directly (33):
- BMS1 (GTPase BMS1): involved in, NAS PMID:25064857; IEA
- BUD22 (Bud22p): involved in, IMP PMID:19806183; IMP PMID:20498295
- EMG1 (18S rRNA pseudouridine methyltransferase): involved in, IMP PMID:11694595; IGI with RPS19B PMID:16721597
- ENP2 (ribosome biosynthesis protein ENP2): involved in, IMP PMID:19806183
- FAP7 (nucleoside-triphosphatase): involved in, IEA
- FCF1 (rRNA-processing protein FCF1): involved in, IEA
- HAS1 (ATP-dependent RNA helicase HAS1): involved in, IMP PMID:15049817; IMP PMID:23788678
- HRR25 (serine/threonine protein kinase HRR25): involved in, IMP PMID:16738661; IDA PMID:25778921; IMP PMID:25778921
- IMP3 (snoRNA-binding rRNA-processing protein IMP3): involved in, IDA PMID:23980203; IBA
- IMP4 (snoRNA-binding rRNA-processing protein IMP4): involved in, IDA PMID:23980203; IBA; IEA
- KRE33 (ribosome biosynthesis protein KRE33): involved in, IMP PMID:12150911; IMP PMID:19806183; IEA
- KRR1 (ribosome biosynthesis protein KRR1): involved in, IMP PMID:12150911
- LTV1 (ribosome biogenesis protein LTV1): involved in, IMP PMID:15611164; IEA; IBA
- NAP1 (histone chaperone NAP1): involved in, IGI with RPS6A (has input RPS6A) PMID:31062022
- NEW1 (New1p): involved in, IMP PMID:19806183
- NOB1 (rRNA-binding endoribonuclease): acts upstream of or within, IDA PMID:12588997 | involved in, IEA
- NOC4 (ribosome biosynthesis protein NOC4): involved in, IMP PMID:12446671
- NOP14 (snoRNA-binding rRNA-processing protein NOP14): involved in, IMP PMID:11694595
- NOP19 (Nop19p): involved in, IEA
- NOP6 (Nop6p): involved in, IGI with EMG1 PMID:17425675; IBA
- RCL1 (rRNA-processing endoribonuclease): involved in, NAS PMID:25064857
- RPS19A (40S ribosomal protein eS19 RPS19A): involved in, IGI with RPS19B PMID:16159874; IMP PMID:16159874; IEA
- RPS19B (40S ribosomal protein eS19 RPS19B): involved in, IGI with RPS19A PMID:16159874; IMP PMID:16159874; IEA
- RRP14 (ribosome biosynthesis protein RRP14): involved in, IMP PMID:17272295; IBA
- RRP36 (rRNA-processing protein RRP36): involved in, IMP PMID:20038530
- SAC3 (Sac3p): involved in, IMP PMID:19806183
- SGD1 (Sgd1p): involved in, IMP PMID:19806183; IBA
- TMA23 (Tma23p): involved in, IGI with EMG1 PMID:17425675
- TRM112 (RNA methylation protein TRM112): involved in, IMP PMID:22956767
- TSR4 (small subunit rRNA maturation protein TSR4): involved in, IGI with RPS2 (has input RPS6A) PMID:31062022; IMP (has input RPS6A) PMID:31062022; IMP PMID:31182640
- UTP25 (rRNA-binding ribosome biosynthesis protein UTP25): involved in, IMP PMID:19806183; IMP PMID:20528918; IMP PMID:20884785
- UTP30 (Utp30p): involved in, IPI with BMS1 PMID:21724601
- YAR1 (Yar1p): involved in, IGI with RPS3 PMID:15611164; IMP PMID:15611164

Genes annotated directly: involved in, IBA (8):
- UTP22 (rRNA-processing protein UTP22)
- NAM9 (mitochondrial 37S ribosomal protein uS4m NAM9)
- RPS12 (40S ribosomal protein eS12 RPS12)
- RPS9B (40S ribosomal protein uS4 RPS9B)
- UTP21 (rRNA-processing protein UTP21)
- RPS9A (40S ribosomal protein uS4 RPS9A)
- RPS7A (40S ribosomal protein eS7 RPS7A)
- RPS7B (40S ribosomal protein eS7 RPS7B)

Complexes and other annotated entities (1):
- RCL1-BMS1 40S ribosomal subunit maturation complex: involved in, NAS PMID:25064857

Further genes annotated to more specific terms (112):
- MPP10 (rRNA-processing protein MPP10)
- DIP2 (snoRNA-binding rRNA-processing protein DIP2)
- UTP23 (rRNA-binding ribosome biosynthesis protein UTP23)
- RPS23B (40S ribosomal protein uS12 RPS23B)
- RPS28A (40S ribosomal protein eS28 RPS28A)
- PWP2 (snoRNA-binding rRNA-processing protein PWP2)
- BFR2 (rRNA-processing protein BFR2)
- UTP15 (snoRNA-binding rRNA-processing protein UTP15)
- RPS6B (40S ribosomal protein eS6 RPS6B)
- RPS13 (40S ribosomal protein uS15 RPS13)
- RPS24B (40S ribosomal protein eS24 RPS24B)
- RPS18A (40S ribosomal protein uS13 RPS18A)
- RPS29B (40S ribosomal protein uS14 RPS29B)
- HRA1 (ncRNA)
- RPS31 (ubiquitin-40S ribosomal protein eS31 RPS31 fusion protein)
- RPS20 (40S ribosomal protein uS10 RPS20)
- SNR128 (ncRNA)
- RPS8B (40S ribosomal protein eS8 RPS8B)
- SNI445 (ribosome assembly factor SNI445)
- BUD21 (Bud21p)
- RPS16A (40S ribosomal protein uS9 RPS16A)
- RPS21B (40S ribosomal protein eS21 RPS21B)
- RPS0A (40S ribosomal protein uS2 RPS0A)
- RPS29A (40S ribosomal protein uS14 RPS29A)
- HCR1 (translation initiation factor eIF3 core subunit j)
- DHR2 (RNA helicase)
- SNR17B (ncRNA)
- RPS14A (40S ribosomal protein uS11 RPS14A)
- RPS1B (40S ribosomal protein eS1 RPS1B)
- RRP3 (RNA-dependent ATPase RRP3)
- RPS27A (40S ribosomal protein eS27 RPS27A)
- UTP10 (snoRNA-binding rRNA-processing protein UTP10)
- RIO1 (protein kinase RIO1)
- UTP14 (Utp14p)
- UTP7 (Utp7p)
- MRD1 (RNA-binding ribosome biosynthesis protein MRD1)
- CKB2 (casein kinase 2 regulatory subunit CKB2)
- RPS23A (40S ribosomal protein uS12 RPS23A)
- RPS14B (40S ribosomal protein uS11 RPS14B)
- LSM7 (Sm-like protein LSM7)
- FYV7 (Fyv7p)
- ESF2 (RNA-binding ATPase activator ESF2)
- UTP13 (U3 snoRNA-associated protein UTP13)
- SNR10 (ncRNA)
- RPS8A (40S ribosomal protein eS8 RPS8A)
- SNU13 (RNA binding protein SNU13)
- RRP7 (Rrp7p)
- SLX9 (Slx9p)
- FAL1 (ATP-dependent RNA helicase FAL1)
- NSR1 (Nsr1p)
- RRS1 (ribosome biogenesis protein RRS1)
- ENP1 (snoRNA-binding rRNA-processing protein ENP1)
- RPS24A (40S ribosomal protein eS24 RPS24A)
- LCP5 (small subunit rRNA maturation protein LCP5)
- EFG1 (Efg1p)
- CKB1 (casein kinase 2 regulatory subunit CKB1)
- CKA2 (casein kinase 2 catalytic subunit CKA2)
- SAS10 (rRNA-processing protein SAS10)
- RPS0B (40S ribosomal protein uS2 RPS0B)
- NOP58 (RNA-processing protein NOP58)
- FUN12 (translation initiation factor eIF5B)
- TSR1 (small subunit rRNA maturation protein TSR1)
- PRP43 (DEAH-box ATP-dependent RNA helicase PRP43)
- DIM1 (putative dimethyladenosine transferase)
- DBP8 (ATP-dependent RNA helicase DBP8)
- RSM22 (tRNA methyltransferase RSM22)
- RRP5 (Rrp5p)
- LSM6 (U4/U6-U5 snRNP complex subunit LSM6)
- UTP4 (small subunit rRNA maturation protein UTP4)
- UTP5 (Utp5p)
- RIO2 (protein kinase RIO2)
- RPS27B (40S ribosomal protein eS27 RPS27B)
- LOC1 (Loc1p)
- UTP11 (rRNA-processing protein UTP11)
- FAF1 (Faf1p)
- UTP20 (Utp20p)
- RPS6A (40S ribosomal protein eS6 RPS6A)
- RRP9 (ribosomal RNA-processing protein RRP9)
- RPS18B (40S ribosomal protein uS13 RPS18B)
- GEP3 (Gep3p)
- RPS16B (40S ribosomal protein uS9 RPS16B)
- RPS1A (40S ribosomal protein eS1 RPS1A)
- NOP1 (rRNA methyltransferase NOP1)
- POP1 (ribonuclease P/MRP protein subunit POP1)
- NOP56 (snoRNP complex protein NOP56)
- TSR3 (ribosome biogenesis protein TSR3)
- SNR17A (ncRNA)
- KRI1 (Kri1p)
- UTP6 (snoRNA-binding rRNA-processing protein UTP6)
- PNO1 (Pno1p)
- FCF2 (Fcf2p)
- UTP18 (Utp18p)
- CKA1 (casein kinase 2 catalytic subunit CKA1)
- RPS28B (40S ribosomal protein eS28 RPS28B)
- SOF1 (rRNA-processing protein SOF1)
- UTP9 (Utp9p)
- RPS21A (40S ribosomal protein eS21 RPS21A)
- TOM1 (E3 ubiquitin-protein ligase TOM1)
- BUD23 (18S rRNA (guanine1575-N7)-methyltransferase)
- RPS5 (40S ribosomal protein uS7 RPS5)
- SQS1 (Sqs1p)
- RPS11A (40S ribosomal protein uS17 RPS11A)
- RRP12 (mRNA-binding protein RRP12)
- NOP7 (mRNA-binding ribosome synthesis protein NOP7)
- TSR2 (Tsr2p)
- ROK1 (RNA-dependent ATPase ROK1)
- NOP9 (RNA-binding RNA processing protein NOP9)
- ECM16 (ATP-dependent RNA helicase ECM16)
- RPS11B (40S ribosomal protein uS17 RPS11B)
- NAN1 (Nan1p)
- UTP8 (Utp8p)
- CDC4 (SCF ubiquitin ligase complex subunit CDC4)

Identifier: GO:0042274
Synonyms: ribosomal small subunit biogenesis and assembly
Parent terms: is a ribonucleoprotein complex biogenesis; part of ribosome biogenesis
Child terms with annotated genes: ribosomal small subunit assembly (25); maturation of SSU-rRNA (135)
